Organism: Canis lupus familiaris
Source: Gene Ontology annotations
Aspect: molecular function
Evidence codes: IBA biological aspect of ancestor; IEA electronic annotation

Genes annotated directly (2):
- DGUOK: enables, IEA; IBA
- DCK: enables, IEA; IBA

GO term: deoxyguanosine kinase activity
Catalysis of the reaction: 2'-deoxyguanosine + ATP = ADP + dGMP + 2 H+.
Identifier: GO:0004138
Parent terms: is a deoxynucleoside kinase activity
